# stiff skin syndrome

Organism: Homo sapiens
Source: Alliance of Genome Resources disease annotations
Evidence codes: IAGP association of genotype and phenotype

A skin disease characterized by hard, thick skin, usually over the entire body, limiting joint mobility and causing flexion contractures that has material basis in heterozygous mutation in the FBN1 gene on chromosome 15q21.1.

Associated genes (1):
- FBN1 (fibrillin 1): implicated, IAGP

Identifier: DOID:0111561
Synonyms: SSKS
Parent terms: is a autosomal dominant disease; is a syndrome; is a Contracture; is a Genetic Skin Diseases
